Collagen biosynthesis and modifying enzymes
Rattus norvegicus, Reactome, Enrichment Map gene sets

Identifier: R-RNO-1650814.1
Note: members projected from human orthologs

Genes (58):
Adamts14, Adamts2, Adamts3, Bmp1, Col10a1, Col11a1, Col11a2, Col13a1, Col14a1, Col15a1, Col16a1, Col17a1, Col18a1, Col19a1, Col1a1, Col1a2, Col20a1, Col22a1, Col23a1, Col25a1, Col26a1, Col28a1, Col2a1, Col3a1, Col4a1,
Col4a2, Col4a3, Col4a4, Col4a5, Col4a6, Col5a1, Col5a2, Col5a3, Col6a2, Col6a3, Col6a5, Col6a6, Col7a1, Col8a1, Col8a2, Col9a2, Col9a3, Colgalt1, Colgalt2, Gpr162, P3h2, P4ha1, P4ha2, P4ha3, P4hb,
Pcolce, Pcolce2, Plod1, Plod2, Plod3, Serpinh1, Tll1, Tll2
